SCF ubiquitin ligase complex
Candidozyma auris, Gene Ontology annotations

A ubiquitin ligase complex in which a cullin from the Cul1 subfamily and a RING domain protein form the catalytic core; substrate specificity is conferred by a Skp1 adaptor and an F-box protein. SCF complexes are involved in targeting proteins for degradation by the proteasome. The best characterized complexes are those from yeast and mammals (with core subunits named Cdc53/Cul1, Rbx1/Hrt1/Roc1).

Identifier: GO:0019005
Synonyms: CDL1 complex; CRL1 complex; Cul1-RING ubiquitin ligase complex; cullin-RING ligase 1; SCF complex; Skp1/Cul1/F-box protein complex
Parent terms: is a cullin-RING ubiquitin ligase complex
Child terms with annotated genes: nuclear SCF ubiquitin ligase complex (4)
Aspect: cellular component
Evidence codes: IEA electronic annotation

Genes annotated directly (1):
- B9J08_000165: part of, IEA

Further genes annotated to more specific terms (4):
B9J08_001616, B9J08_001897, B9J08_002369, B9J08_002749
